# abnormal number of teeth

Organism: Homo sapiens
Source: Harmonizome dataset HPO Gene-Disease Associations
Set type: phenotype
Association: gene-phenotype associations by mapping disease genes to disease phenotypes
Measurement: association by data aggregation

The presence of an altered number of of teeth. (Human Phenotype Ontology, HP_0006483)

Genes (175):
ACSL4, ADAMTS2, AKT1, AMMECR1, ANKRD11, ANOS1, APC, ARL6, ATR, ATRIP, AXIN2, B3GLCT, BAZ1B, BBS1, BBS10, BBS12, BBS2, BBS4, BBS5, BBS7, BBS9, BCOR, BLM, C2CD3, CCBE1,
CDH3, CEP152, CEP290, CHD7, CLDN1, CLIP2, COL17A1, CPAP, CREBBP, CTSC, CTSK, DCAF17, DHCR7, DPP6, DUSP6, EDA, EDAR, EDARADD, EIF4A3, ELN, EVC, EVC2, EXT1, FAT4, FEZF1,
FGD1, FGF10, FGF17, FGF3, FGF8, FGFR1, FGFR2, FGFR3, FLII, FLNA, FLNB, FLRT3, FOXC1, GHR, GJA1, GLI2, GRHL3, GTF2I, GTF2IRD1, HDAC8, HESX1, HMGA2, HS6ST1, IFT122, IFT27,
IFT43, IKBKG, IL11RA, IL17RD, IRF6, IRX5, ITGB4, KCNE5, KCNJ2, KCTD1, KDM6A, KISS1R, KMT2D, LAMA3, LAMB3, LAMC2, LEMD3, LETM1, LIMK1, LMNA, LRP4, LTBP3, LZTFL1, MBTPS2, MKKS,
MKS1, MSX1, NAA10, NECTIN1, NELFA, NFKBIA, NHS, NIPBL, NSD2, NSMF, OCRL, OFD1, PAX9, PCNT, PIGL, PIK3R1, PITX2, POLR1C, POLR1D, POLR3A, POLR3B, PORCN, PRKAR1A, PROK2, PROKR2,
PTCH1, PTEN, PTH1R, PTHLH, RAB23, RAD21, RAI1, RBBP8, RBM28, RECQL4, RFC2, RMRP, ROR2, RPS6KA3, RUNX2, SATB2, SEC23A, SEMA3A, SEMA3E, SH3BP2, SHH, SIX3, SLC39A13, SMC1A, SMC3,
SOX10, SPRY4, TACR3, TBL2, TBX3, TCOF1, TFAP2A, TFAP2B, TGFA, TP63, TRAF6, TRIM32, TRIM37, TRPS1, TRPV3, TTC8, UBR1, VPS13B, WDPCP, WDR11, WDR19, WDR35, WNT10A, WNT5A, ZMPSTE24

Link: http://compbio.charite.de/hpoweb/showterm?id=HP:0006483
